doxazosin
Homo sapiens, Harmonizome dataset Guide to Pharmacology Chemical Ligands of Receptors

A member of the class of quinazolines that is quinazoline substituted by an amino group at position 4, methoxy groups at positions 6 and 7 and a piperazin-1-yl group at position 2 which in turn is substituted by a 2,3-dihydro-1,4-benzodioxin-2-ylcarbonyl group at position 4. An antihypertensive agent, it is used in the treatment of high blood pressure. (Chemical Entities of Biological Interest Ontology, CHEBI_4708)

Link: http://www.guidetopharmacology.org/GRAC/LigandDisplayForward?ligandId=7170
Set type: ligand (chemical)
Association: receptor-ligand (chemical) associations by expert curation
Measurement: association by literature curation

Genes (3):
ADRA1A, ADRA1B, ADRA1D
